Organism: Homo sapiens
Source: Harmonizome dataset HMDB Metabolites of Enzymes
Set type: metabolite
Association: protein-metabolite associations by manual literature curation
Measurement: association by literature curation

Genes (34):
APOA1 APOA4 APOA5 APOB APOC3 APOE CD36 CEL CES1 CETP CPT1A CPT1B CPT2 DGAT1 DGAT2 LIPA LIPC LIPE LIPF LIPG LPL MGLL MOGAT1 MOGAT2 MOGAT3
MTTP P4HB PLB1 PNLIP PNLIPRP1 PNLIPRP2 PNPLA3 PNPLA4 SLC27A1

Gene set: TG(16:1(9Z)/22:5(4Z,7Z,10Z,13Z,16Z)/22:4(7Z,10Z,13Z,16Z))
Link: http://www.hmdb.ca/metabolites/HMDB48910
